# organic hydroxy compound transport

Organism: Homo sapiens
Source: Harmonizome dataset GO Biological Process Annotations 2023
Set type: biological process
Association: gene-biological process associations from curated gene annotations
Measurement: association by literature curation

The directed movement of an organic hydroxy compound (organic alcohol) into, out of or within a cell, or between cells, by means of some agent such as a transporter or pore. An organic hydroxy compound is an organic compound having at least one hydroxy group attached to a carbon atom. (Gene Ontology, GO_0015850)

Genes (46):
- ABCB11 (ATP binding cassette subfamily B member 11)
- ABCC11 (ATP binding cassette subfamily C member 11)
- ABCC2 (ATP binding cassette subfamily C member 2)
- ABCC3 (ATP binding cassette subfamily C member 3)
- ABCC4 (ATP binding cassette subfamily C member 4 (PEL blood group))
- ABCD3 (ATP binding cassette subfamily D member 3)
- ABCG5 (ATP binding cassette subfamily G member 5)
- ABCG8 (ATP binding cassette subfamily G member 8)
- AKR1C1 (aldo-keto reductase family 1 member C1)
- AKR1C4 (aldo-keto reductase family 1 member C4)
- ATP8B1 (ATPase phospholipid transporting 8B1)
- CEACAM1 (CEA cell adhesion molecule 1)
- GHRL (ghrelin and obestatin prepropeptide)
- OSBP (oxysterol binding protein)
- POLR2D (RNA polymerase II subunit D)
- RALBP1 (ralA binding protein 1)
- SLC10A1 (solute carrier family 10 member 1)
- SLC10A2 (solute carrier family 10 member 2)
- SLC10A3 (solute carrier family 10 member 3)
- SLC10A4 (solute carrier family 10 member 4)
- SLC10A5 (solute carrier family 10 member 5)
- SLC10A6 (solute carrier family 10 member 6)
- SLC16A1 (solute carrier family 16 member 1)
- SLC16A8 (solute carrier family 16 member 8)
- SLC22A1 (solute carrier family 22 member 1)
- SLC22A2 (solute carrier family 22 member 2)
- SLC22A3 (solute carrier family 22 member 3)
- SLC27A5 (solute carrier family 27 member 5)
- SLC29A3 (solute carrier family 29 member 3)
- SLC29A4 (solute carrier family 29 member 4)
- SLC2A13 (solute carrier family 2 member 13)
- SLC44A1 (solute carrier family 44 member 1)
- SLC44A2 (solute carrier family 44 member 2 (CTL2 blood group))
- SLC51A (solute carrier family 51 member A)
- SLC51B (SLC51 subunit beta)
- SLC5A1 (solute carrier family 5 member 1)
- SLC5A11 (solute carrier family 5 member 11)
- SLC5A3 (solute carrier family 5 member 3)
- SLC5A8 (solute carrier family 5 member 8)
- SLCO1A2 (solute carrier organic anion transporter family member 1A2)
- SLCO1B1 (solute carrier organic anion transporter family member 1B1)
- SLCO1B3 (solute carrier organic anion transporter family member 1B3)
- SLCO1C1 (solute carrier organic anion transporter family member 1C1)
- SLCO2B1 (solute carrier organic anion transporter family member 2B1)
- STRA6 (signaling receptor and transporter of retinol STRA6)
- VAPA (VAMP associated protein A)

Link: http://amigo.geneontology.org/amigo/term/GO_0015850
